# skin stem cell

Organism: Homo sapiens
Source: Harmonizome dataset TISSUES Text-mining Tissue Protein Expression Evidence Scores
Set type: tissue
Association: protein-tissue associations from automated text-mining of biomedical literature
Measurement: association by text-mining

Skin stem cells occur in the basal layer of the epidermis and at the base of hair follicles. (BRENDA Tissue and Enzyme Source Ontology, BTO_0005097)

Genes (179):
KRT15, LRIG1, PHLDA1, ITGB1, KRT14, KRT10, KRT19, LAMB3, FRMD4A, IVL, E4F1, TFRC, LGR6, KMT5A, CEMP1, LEF1, BMI1, EZH1, REXO2, MIR95, UTF1, NES, CBX4, CSPG4, NANOG,
MACF1, NOTCH1, KRT20, PPL, SHH, CD34, KRT16, CD200, ING5, BPTF, LGALS1, RAC3, NSUN2, RAC1, RNMT, YAP1, FBXO11, GLI1, EZH2, CLASP2, COL7A1, LORICRIN, DLL1, JARID2, XPO5,
TP53, PTCH1, ITGA6, BMP4, WNT7A, HOXC13, SMO, WNT1, KRT5, HIPK2, SPRY1, MYC, SMARCA5, ZFP42, AMIGO2, KRT8, NFATC1, HNF4A, SFN, FGFBP1, KRT1, SPRR1B, SPRY4, PLCD1, DSG3,
PAK2, BMAL1, MIR27B, WNT3A, ITGB4, MLANA, PCNA, CASP14, LGR4, LGR5, CLOCK, MED1, PTCH2, CCND1, FABP5, BHLHE22, SOX2, LAMC2, UHRF1, GLB1, MIR203A, FGF7, PRC1, LGALS3, MMP7,
CHD4, KRT75, DHH, IL1R2, IHH, TERF2, S100A4, ATOH1, SRF, FGF10, DICER1, WNT2B, H4C11, H4C1, H4C5, H4C6, H4C8, H4C15, H4C14, H4C9, H4C12, H4C2, H4C3, H4C4, H4C16,
CDH1, H4C13, ZMPSTE24, SOX4, ACD, MEIS1, DGCR8, SFRP4, CDKN2A, FN1, NGFR, BCL11B, MIR210, KRT7, PROM1, KRT4, LMNA, KRT17, WNT7B, FGF1, SOX1, PARD6A, CD24, CLEC2A, ID4,
ITGB8, S100A7, ITGB6, ITGA3, EGFR, LPP, DAZL, ITGB7, KRT18, HRAS, XPC, SIRT2, JUP, S100A6, PDGFA, CD8B, RBPJ, MITF, HPSE, MCAM, FST, KITLG, UBA52, HOXA9, AXIN2,
ANO1, EVPL, EFS, CCNB1
